# Riboflavin metabolism

Organism: Homo sapiens
Source: miEAA, miRPathDB KEGG mature

microRNAs (1):
- hsa-miR-5197-5p
